# KAT2A

Organism: Homo sapiens
Source: miEAA, NPInter mature

microRNAs (4):
- hsa-miR-331-3p
- hsa-miR-615-3p
- hsa-miR-138-2-3p
- hsa-miR-183-3p
